# regulation of cell cycle (GO:0051726)

Organism: Caenorhabditis elegans
Source: WormEnrichr library GO Biological Process AutoRIF
Set type: genes linked to the term through PubMed papers that mention both

Genes (45):
ufd-1 set-1 gld-2 brap-2 brc-1 acn-1 mes-1 nhr-25 meg-1 lab-1 ceh-18 pcn-1 act-2 sir-2.1 wapl-1 hbl-1 spn-4 htp-3 nhr-67 dpy-28 set-2 cdk-1 lys-4 idhg-1 hsf-1
oma-1 ubxn-3 lag-2 apl-1 ham-1 pmk-1 let-99 oma-2 cul-2 lin-41 cye-1 lin-3 lrr-1 lig-4 lin-28 mls-1 egl-43 skn-1 odr-8 wrn-1
